PAK7
Homo sapiens, Harmonizome dataset Pathway Commons Protein-Protein Interactions

p21 protein (Cdc42/Rac)-activated kinase 7. The protein encoded by this gene is a member of the PAK family of Ser/Thr protein kinases. PAK family members are known to be effectors of Rac/Cdc42 GTPases, which have been implicated in the regulation of cytoskeletal dynamics, proliferation, and cell survival signaling. This kinase contains a CDC42/Rac1 interactive binding (CRIB) motif, and has been shown to bind CDC42 in the presence of GTP. This kinase is predominantly expressed in brain. It is capable of promoting neurite outgrowth, and thus may play a role in neurite development. This kinase is associated with microtubule networks and induces microtubule stabilization. The subcellular localization of this kinase is tightly regulated during cell cycle progression. Alternatively spliced transcript variants encoding the same protein have been described. [provided by RefSeq, Jul 2008] (NCBI Entrez Gene Database, 57144)

Link: http://www.ncbi.nlm.nih.gov/gene/57144
Set type: interacting protein
Association: protein-protein associations from low-throughput or high-throughput protein-protein interaction data
Measurement: association by data aggregation

Genes (194):
ACTA1, ACTA2, ACTB, ACTBL2, ACTC1, ACTG1, ACTG2, AFDN, ALYREF, ANXA2, AP2A1, AP2A2, AP2B1, AP2S1, AP3B2, ARHGAP17, ARHGAP21, ARHGEF11, ARHGEF12, ARHGEF6, ARRB1, ARRB2, BAD, BCLAF1, BOLA2,
BSN, CALM1, CAMK2D, CAPN1, CCDC59, CDC42, CDK13, CDK3, CDK4, CDK7, CENPF, CFL1, CHUK, CLTA, CLTB, CPNE1, CSN2, CSNK1A1L, CSNK2A1, CTNNA1, CUL5, DDX3X, DDX5, DGKE, DGKZ,
DHX15, EEF1A1, EEF1A2, EIF2AK4, EIF4B, EPB41L3, ERH, FHL3, FLNA, GAPDH, GSN, H1-1, H1-10, H1-2, H2AC21, H2AX, HDAC2, HIGD1A, HNRNPA1, HNRNPD, HNRNPH1, HNRNPK, HNRNPM, HNRNPU, HSP90AB1,
HSPA1B, HSPA1L, HSPA5, HSPA6, HSPA8, HTATSF1, IGF2BP1, KPNB1, LEO1, LIMK1, LRP11, LZTS2, MAP3K1, MAP3K14, MAP3K7, MAPK1, MOB1A, MYH9, MYL6, MYO1C, MYOCD, NOLC1, NONO, NOP10, NOP56,
NPM1, NSUN2, NUCLEOLIN, PABPC1, PDE4D, PDLIM7, PHKA2, PIK3C2A, PKM, POLR1A, POLR1C, POLR2E, PPIA, PPM1A, PPM1B, PPP1R12A, PPP2R1A, PRMT5, PRP4K, PSMF1, RAB11FIP5, RAC1, RAC2, RANGAP1, RBM10,
RHOU, ROCK1, RPA1, RPA3, RPL11, RPL12, RPL18, RPL19, RPL21, RPL22, RPL26, RPL30, RPL31, RPL35, RPL35A, RPL36, RPL4, RPL7, RPL7A, RPLP0, RPLP1, RPLP2, RPS17, RPS19, RPS3,
RPS3A, RPS4X, S100A7, S100A9, SAG, SCYL2, SF3B1, SF3B2, SFPQ, SNRPD1, SNRPD2, SPIN1, SPIN3, SPTAN1, SRPK2, SRRM2, STAT1, STK38, STMN1, STMN4, TAB1, TCOF1, THRAP3, TMOD3, TMPO,
TRIM28, TUBA1C, TUBA3C, TUBA4A, TUBB2A, TUBB3, TUBB4B, TUBGCP4, UBB, VCP, VIM, VPS35, WDR77, WEE1, XRCC6, YBX1, YWHAB, YWHAG, ZRANB2
